Organism: Rattus norvegicus
Source: Rat Genome Database disease ontology annotations
Evidence codes: ISO sequence orthology

Genes annotated directly (1):
- Pip5k1c (phosphatidylinositol-4-phosphate 5-kinase type 1 gamma): ISO from OMIM; ISO from ClinVar PMID:37451268

Disease: neurodevelopmental disorder with intellectual, visual, and language impairment
An autosomal dominant intellectual developmental disorder that is characterized by these cardinal features as well as motor delay, seizures, microcephaly, and dysmorphic features and that has material basis in heterozygous mutation in the PIP5K1C gene on chromosome 19p13.
Identifier: DOID:0081466
Parent terms: is a autosomal dominant intellectual developmental disorder
